# regulation of BMP signaling pathway

Organism: Rattus norvegicus
Source: Gene Ontology annotations
Aspect: biological process
Evidence codes: IBA biological aspect of ancestor; ISO sequence orthology; ISS sequence or structural similarity

Any process that modulates the frequency, rate or extent of the activity of any BMP receptor signaling pathway.

Genes annotated directly (7):
- Fst (follistatin): involved in, IBA
- Fstl3 (follistatin like 3): involved in, IBA
- Itga3 (integrin subunit alpha 3): involved in, ISO
- Prmt1 (protein arginine methyltransferase 1): involved in, ISO
- Sfrp4 (secreted frizzled-related protein 4): involved in, ISS; ISO
- Tfap2b (transcription factor AP-2 beta): involved in, ISO
- Twsg1 (twisted gastrulation BMP signaling modulator 1): involved in, IBA

Genes annotated directly: acts upstream of or within, ISO (4):
- Fkbp8 (FKBP prolyl isomerase 8)
- Hoxa13 (homeo box A13)
- Nog (noggin)
- Rgma (repulsive guidance molecule BMP co-receptor a)

Further genes annotated to more specific terms (106):
- Smad7 (SMAD family member 7)
- Msx1 (msh homeobox 1)
- Notch2 (notch receptor 2)
- Scube3 (signal peptide, CUB domain and EGF like domain containing 3)
- Mtmr4 (myotubularin related protein 4)
- Fzd1 (frizzled class receptor 1)
- Cdh5 (cadherin 5)
- Eng (endoglin)
- Mir20a (microRNA 20a)
- Hes1 (hes family bHLH transcription factor 1)
- Htra1 (HtrA serine peptidase 1)
- Chrdl1 (chordin-like 1)
- Sost (sclerostin)
- Bambi (BMP and activin membrane-bound inhibitor)
- Bmper (BMP-binding endothelial regulator)
- Grem1 (gremlin 1, DAN family BMP antagonist)
- Tcf7l2 (transcription factor 7 like 2)
- Sfrp2 (secreted frizzled-related protein 2)
- Ppm1a (protein phosphatase, Mg2+/Mn2+ dependent, 1A)
- Mir125b2 (microRNA 125b-2)
- Kdr (kinase insert domain receptor)
- Mir17 (microRNA 17)
- Mir125b1 (microRNA 125b-1)
- Msx2 (msh homeobox 2)
- Pparg (peroxisome proliferator-activated receptor gamma)
- Smurf1 (SMAD specific E3 ubiquitin protein ligase 1)
- Spart (spartin)
- Gdf5 (growth differentiation factor 5)
- Tob1 (transducer of ErbB-2.1)
- Smad6 (SMAD family member 6)
- Fbxl15 (F-box and leucine-rich repeat protein 15)
- Gpr155 (G protein-coupled receptor 155)
- Numa1 (nuclear mitotic apparatus protein 1)
- Tmprss6 (transmembrane serine protease 6)
- Ski (Ski proto-oncogene)
- Foxd1 (forkhead box D1)
- Lrp2 (LDL receptor related protein 2)
- Cer1 (cerberus 1, DAN family BMP antagonist)
- Dkk1 (dickkopf WNT signaling pathway inhibitor 1)
- Tbx20 (T-box transcription factor 20)
- Zfp423 (zinc finger protein 423)
- Rbpj (recombination signal binding protein for immunoglobulin kappa J region)
- Ube2o (ubiquitin-conjugating enzyme E2O)
- Vsir (V-set immunoregulatory receptor)
- Vwc2 (von Willebrand factor C domain containing 2)
- Lemd3 (LEM domain containing 3)
- Sulf1 (sulfatase 1)
- Mir98 (microRNA 98)
- Erfe (erythroferrone)
- Chrd (chordin)
- Htra3 (HtrA serine peptidase 3)
- Wnt1 (Wnt family member 1)
- Cav1 (caveolin 1)
- Gdf2 (growth differentiation factor 2)
- Fbn1 (fibrillin 1)
- Sostdc1 (sclerostin domain containing 1)
- Mir210 (microRNA 210)
- Gata4 (GATA binding protein 4)
- Hipk2 (homeodomain interacting protein kinase 2)
- Pelo (pelota mRNA surveillance and ribosome rescue factor)
- Nbl1 (NBL1, DAN family BMP antagonist)
- Dlx1 (distal-less homeobox 1)
- Mir26a1 (microRNA 26a-1)
- Wnt5a (Wnt family member 5A)
- Tgfbr3 (transforming growth factor beta receptor 3)
- Ilk (integrin-linked kinase)
- Tmem53 (transmembrane protein 53)
- Gpc3 (glypican 3)
- Ngly1 (N-glycanase 1)
- Mir199a2 (microRNA 199a-2)
- Crim1 (cysteine rich transmembrane BMP regulator 1)
- Gata6 (GATA binding protein 6)
- Ccn1 (cellular communication network factor 1)
- Mir214 (microRNA 214)
- Acvrl1 (activin A receptor like type 1)
- Gdf3 (growth differentiation factor 3)
- Mir93 (microRNA 93)
- Smad2 (SMAD family member 2)
- Sorl1 (sortilin related receptor 1)
- Notch1 (notch receptor 1)
- Sox11 (SRY-box transcription factor 11)
- Crb2 (crumbs cell polarity complex component 2)
- Chrdl2 (chordin-like 2)
- Trim33 (tripartite motif-containing 33)
- Mir675 (microRNA 675)
- Mir100 (microRNA 100)
- Vwc2l (von Willebrand factor C domain containing 2 like)
- Elapor2 (endosome-lysosome associated apoptosis and autophagy regulator family member 2)
- Abl1 (ABL proto-oncogene 1, non-receptor tyrosine kinase)
- Bmp4 (bone morphogenetic protein 4)
- Hes5 (hes family bHLH transcription factor 5)
- Tnfaip6 (TNF alpha induced protein 6)
- Mir195 (microRNA 195)
- Ctdspl2 (CTD small phosphatase like 2)
- Ark2c (arkadia (RNF111) C-terminal like ring finger ubiquitin ligase 2C)
- Sfrp1 (secreted frizzled-related protein 1)
- Skor1 (SKI family transcriptional corepressor 1)
- Kcp (kielin cysteine rich BMP regulator)
- Mir106a (microRNA 106a)
- Mir140 (microRNA 140)
- Hjv (hemojuvelin BMP co-receptor)
- Neo1 (neogenin 1)
- Skil (SKI-like proto-oncogene)
- Skor2 (SKI family transcriptional corepressor 2)
- Grem2 (gremlin 2, DAN family BMP antagonist)
- Nanog (Nanog homeobox)

Identifier: GO:0030510
Synonyms: regulation of BMP signalling pathway; regulation of bone morphogenetic protein signaling pathway; regulation of bone morphogenetic protein signalling pathway
Parent terms: is a regulation of transmembrane receptor protein serine/threonine kinase signaling pathway; is a regulation of cellular response to growth factor stimulus
Regulates: regulates BMP signaling pathway
Child terms with annotated genes: positive regulation of BMP signaling pathway (42); negative regulation of BMP signaling pathway (71)
